resistance to chemicals: normal (ammonium chloride)
Saccharomyces cerevisiae S288C, Saccharomyces Genome Database phenotype annotations

Parent terms: is a resistance to chemicals: normal

Genes whose perturbation gives this phenotype (1):
- CHS5 (Chs5p): null, classical genetics, null mutant is not sensitive to ammonium in the BY4741 background as it is prototrophic for tryptoph PMID:33978245; null, classical genetics, null mutant is not sensitive to ammonium in the prototrophic X1280 background PMID:33978245
